Set: TG(18:2(9Z,12Z)/20:1(11Z)/18:2(9Z,12Z))
Species: Homo sapiens
Database: Harmonizome dataset HMDB Metabolites of Enzymes
Link: http://www.hmdb.ca/metabolites/HMDB52561
Set type: metabolite
Association: protein-metabolite associations by manual literature curation
Measurement: association by literature curation

Genes (34):
APOA1, APOA4, APOA5, APOB, APOC3, APOE, CD36, CEL, CES1, CETP, CPT1A, CPT1B, CPT2, DGAT1, DGAT2, LIPA, LIPC, LIPE, LIPF, LIPG, LPL, MGLL, MOGAT1, MOGAT2, MOGAT3,
MTTP, P4HB, PLB1, PNLIP, PNLIPRP1, PNLIPRP2, PNPLA3, PNPLA4, SLC27A1
